Organism: Homo sapiens
Source: Harmonizome dataset GO Biological Process Annotations
Set type: biological process
Association: gene-biological process associations from curated gene annotations
Measurement: association by literature curation

Genes (11):
BRAF GPM6B HTR6 NF1 NOS1 RAP1A RAP1B SLC18A2 SLC30A1 SNCA SYT11

Gene list: negative regulation of neurotransmitter transport
Any process that stops, prevents, or reduces the frequency, rate or extent of the directed movement of a neurotransmitter into, out of or within a cell, or between cells, by means of some agent such as a transporter or pore. (Gene Ontology, GO_0051589)
Link: http://amigo.geneontology.org/amigo/term/GO:0051589
